# oculocutaneous albinism type 6

Organism: Homo sapiens
Source: GenCC gene-disease validity submissions

Genes (1):
- SLC24A5 (solute carrier family 24 member 5): definitive (autosomal recessive, Ambry Genetics); strong (autosomal recessive, Labcorp Genetics (formerly Invitae)) PMID:100404 PMID:120233; supportive (autosomal recessive, Orphanet) PMID:23364476; strong (autosomal recessive, PanelApp Australia) PMID:23364476 PMID:23985994; 1 more

Identifier: MONDO:0018264
